SF3A3
Homo sapiens, miEAA, NPInter mature

microRNAs (5):
hsa-miR-300, hsa-miR-186-3p, hsa-miR-615-3p, hsa-miR-129-5p, hsa-miR-381-3p
